# autosomal dominant hypocalcemia 1

Organism: Xenopus tropicalis
Source: Alliance of Genome Resources disease annotations
Evidence codes: IEA electronic annotation

An autosomal dominant hypocalcemia disease that has material basis in heterozygous mutation in the calcium sensing receptor gene (CASR) on chromosome 3q21.

Associated genes (1):
- casr (calcium-sensing receptor): implicated via orthology, IEA based on CASR (Hsa); IEA based on Casr (Mmu)

Identifier: DOID:0090107
Synonyms: familial hypocalcemia; hypercalciuric hypocalcemia; Hypercalciuric Hypocalcemia, Familial; HYPOC1; hypoparathyroidism, autosomal dominant
Parent terms: is a autosomal dominant hypocalcemia; is a hypoparathyroidism; is a Hypercalciuria
